Organism: Rattus norvegicus
Source: Alliance of Genome Resources disease annotations
Evidence codes: IEA electronic annotation

Associated genes (1):
- Sh3tc2 (SH3 domain and tetratricopeptide repeats 2): implicated via orthology, IEA based on SH3TC2 (Hsa), Sh3tc2 (Mmu)

Disease: Charcot-Marie-Tooth disease type 4C
A Charcot-Marie-Tooth disease type 4 that has material basis in homozygous or compound heterozygous mutation in the SH3TC2 gene.
Identifier: DOID:0110183
Synonyms: Charcot-Marie-Tooth disease, demyelinating, autosomal recessive, type 4C; Charcot-Marie-Tooth disease, demyelinating, type 4C; Charcot-Marie-Tooth Neuropathy, type 4C; CMT 4C; CMT4C
Parent terms: is a Charcot-Marie-Tooth disease type 4; is a autosomal recessive disease
